Organism: Homo sapiens
Source: Gene Ontology annotations
Aspect: molecular function
Evidence codes: IBA biological aspect of ancestor; IDA direct assay; IEA electronic annotation; NAS non-traceable author statement

Genes annotated directly (6):
- LSM2 (LSM2 homolog, U6 small nuclear RNA and mRNA degradation associated): enables, IBA
- ISG20 (interferon stimulated exonuclease gene 20): enables, IDA PMID:16514659
- SF3B3 (splicing factor 3b subunit 3): enables, IBA
- COIL (coilin): enables, IBA
- RO60 (Ro60, Y RNA binding protein): enables, IEA
- SNRPA1 (small nuclear ribonucleoprotein polypeptide A'): enables, IEA; IBA

Complexes and other annotated entities (2):
- SF3B complex: enables, NAS PMID:27720643
- SF3A complex: enables, NAS PMID:32140746

GO term: U2 snRNA binding
Binding to a U2 small nuclear RNA (U2 snRNA).
Identifier: GO:0030620
Parent terms: is a snRNA binding
